Transcription factor: CIC (capicua transcriptional repressor)
Species: Homo sapiens
Database: ChEA3 tissue library, ovary
Content: genes co-expressed with the factor in samples of this tissue

Co-expressed genes (300):
PKD1, OBSL1, RHOT2, EGLN2, USP19, RAVER1, AP5Z1, FBXO41, EVL, IL11RA, DISP3, DOC2B, MDFI, RP11-465N4.2, ZNF672, POLRMT, CHCHD2P6, ABHD17AP1, FCHO1, MYH7B, DCHS1, DCTN1, IRS1, ATG9B, FSCN1P1,
PRMT1P1, XXBAC-B562F10.12, WDR59, KCNAB2, ASPNAT, SLC6A9, SLC2A8, TMEM132A, MYCN, ADCK2, MEGF8, FAM157A, HIPK2, RP11-16L9.1, MON1B, MAMSTR, SIM1, DDX51, CACNA1G, TMEM185A, FADS6, ZNF777, FZD7, DAW1, PPFIA3,
ZNF567, AC254944.1, LMTK1, SLC60A2, NMNAT3, ACER1, TBL3, MAGI3, GRK3, SYT8, RAB26, NACC1, ARMC6, ACYP2, RP11-12M9.4, RAB25, WDR90, RC3H2, JMJD7, GNPTAB, ADAM1B, DNMT3A, GIGYF1, EME2, TRIM60,
PDE2A, RP11-349N19.2, COG8, XAB2, IGDCC3, GNAI2, MCRIP1, TSPAN18, LTBP1, IFT140, TOLLIP, MSI2, SIRPB2, KCNH4, SLC38A12, SBF1, KDM2B, TLE3, NDUFS7, SKI, PACS2, ESPN, TSC2, CYB561D1, FERMT3,
MYO9B, SLC38A10, PLCB3, ZFTA, ECE2, PEX6, ARHGEF11, UBE2G2, PAX3, CYBC1, TNRC18, CLCN7, DENND4B, EFEMP2, BRD4, PRR12, RP1-56K13.6, SETD1B, NOTCH3, TTYH3, LRRIQ3, TBC1D16, CICP14, MYBPC3, PLIN3,
FBXL15, FAM27D1, NLRP11, USP20, H6PD, PKN1, SELPLG, MAU2, NCOR2, PLXNA1, MOSPD3, AC011155.1, RP1-197O17.3, RP11-359P18.5, CTD-2526A2.6, RP11-284L19.1, GPR146, SS18L2P2, ZNF736P11Y, RP11-395E19.5, PKD1P1, UNC5B, TOMM22P2, CTD-2537L20.1, MED13P1,
RBM15B, AC006328.9, AP000351.1, RP1-91N13.1, RP11-529I21.2, PYY3, OR1AC1P, RBMY2WP, RP11-448N11.3, AC087651.1, XXBAC-BCX105G6.11, CTD-2230M5.1, AC087651.2, RP6-166C19.17, RP6-166C19.20, RP11-32B5.4, AC005042.1, AC006335.10, AC006335.6, AC006366.3, AC006445.1, AC006499.9, AC007274.2, AC007322.1, AC007322.3,
AC007322.5, AC007322.7, AC007742.3, AC007967.2, AC007967.3, AC007967.4, AC008622.1, AC008641.1, AC009491.2, AC009947.2, AC009947.5, AC010086.1, AC010086.5, AC010141.1, AC010141.4, AC010141.6, AC010141.8, AC010154.2, AC011380.1, AC012363.1, AC015818.6, AC016734.1, AC016991.1, AC018902.1, AC022210.1,
AC023274.4, AC026449.1, AC055866.1, AC063956.1, AC063956.2, AC069499.1, AC073130.2, AC091304.1, AC098784.1, AC104581.1, AC105009.1, AL049872.1, AL135842.1, AL138751.1, AL158839.1, AL162426.1, AL356135.1, AP001888.1, ARL2BPP10, BPY2DP, CASKP1, CDY1, CDY10P, CDY11P, CDY12P,
CDY13P, CDY14P, CDY15P, CDY17P, CDY18P, CDY19P, CDY1B, CDY20P, CDY22P, CDY23P, CDY2B, CDY5P, CDY6P, CDY7P, CDY8P, CDY9P, CLUHP2, CT476828.1, CT476828.10, CT476828.12, CT476828.13, CT476828.14, CT476828.15, CT476828.16, CT476828.17,
CT476828.18, CT476828.19, CT476828.2, CT476828.23, CT476828.24, CT476828.25, CT476828.3, CT476828.4, CT476828.6, CT476828.7, CT476828.8, CT476828.9, CTB-147N14.7, CTD-2031P19.4, DNAJC19P2, DUX4L1, DUX4L12, DUX4L2, DUX4L3, DBET, DUX4L5, DUX4L6, FAM197Y1P, GAPDHP17, GPM6BP1,
GPM6BP2, GPR143YP, GS1-388B5.8, GU182339.6, GU182343.5, GU182354.3, GU182354.5, GU182358.3, HSFY4P, HSFY5P, HSFY6P, HSFY7P, HSFY8P, IGHD1-1, IGHD1-14, IGHD1-20, IGHD1-26, IGHD1-7, IGHD1OR15-1A, IGHD1OR15-1B, IGHD2-21, IGHD4-11, IGHD4-17, IGHD4-23, IGHD4-4
